# TFAP2C (transcription factor AP-2 gamma) (part 7 of 9)

Organism: Homo sapiens
Source: GTRD 20.06
Method: at least one ChIP-seq meta-cluster of the factor in the promoter, -1000 to +100 bp from the transcription start site

Bound genes, continued:
SPRR1B, VPS8, AIMP2, JAK2, ENSG00000225205, PKD1L1, GCNT3, ZNF670, GTF2IP12, TCEANC2, COG3, AP001437.1, HAGHL, CTAGE1, ENSG00000232480, MIR93, CYP2R1, TMEM190, PROKR1, FAM204A, ATP1A1, OTOG, RO60, ENSG00000261067, WEE2,
FAM13C, KCNA6-AS1, LOC105372441, RNF34, ZC3H12C, SNX32, DCTN6-DT, MIR4310, VMAC, TRIM36, ENSG00000232874, PLA2G4C, AP001180.2, RPAIN, ENSG00000272869, AL139317.3, DIAPH2, ATP10A, SPTBN2, PITX2, RAD23B, DTX3, ENSG00000253290, MNMIP1, ADAM17,
NEURL3, LGI1, ENSG00000271180, ENSG00000280444, AC078929.1, FH, C5, ENSG00000230415, RPIA, STC1, SLC35G2, GDAP1, BCAS1, ENSG00000231550, AC091564.2, ENSG00000108516, PYM1, HACL2, SDF2L1, ENSG00000229862, NLRP14, DISC1, AL357127.1, EXOSC3, PPT1,
VAX2, ENSG00000258566, TF, SCGB1D2, FER1L6-AS1, RAD21L1, ENSG00000273259, TRIM68, EIF3I, PEX3, PLA2R1, BRAP, RN7SL30P, MED1, NNMT, RNVU1-7, RN7SL735P, CCDC185, FAM162A, TFCP2, CHMP4C, MAX, MIR4505, ENSG00000261242, GPM6B,
LONP2, WASH2P, IKBKB, UBE3D, ZNF250, HOTAIRM1, ENSG00000256237, SNHG21, ENSG00000270024, SNX31, MBTPS1, DZANK1, MICA, CENPQ, UBE2E2-DT, UGT8, KHSRP, LSM14B, IL17RC, NTF3, PNCK, GTF2H4, ACCS, VMP1, ATG10,
TIMM50, UCHL3, SCRN3, AC010973.2, DCTN2, UGT2B7, AL391421.1, EPN1, EDEM1, CAV2, CAPN10-DT, ZNF271P, P2RX5, AP001972.4, HM13, CFD, OSTM1, PRSS51, CELA3B, PBXIP1, ISG20, PNN-AS1, ENSG00000258446, GPR162, DYNC2I1,
AC091062.1, ESAM-AS1, DUSP28, YBX1, LINC00939, ENSG00000267905, SNX9, FRMD6, CDC27, CYLD, AC108868.2, TAF8, U2SURP-AS1, NSL1, RBSN, ZFC3H1, UBE2C, ENSG00000231711, HSPA1L, MYOZ1, AC005606.1, AC073343.2, AL360268.1, IGHG3, RPS5P5,
NUDT15, ENSG00000266904, ENSG00000283580, S100A7A, VCF2, EFCAB6, MRPL9, KDM3A, ENSG00000224311, MIR1322, DIDO1, MIGA1, ARNT, ENSG00000246250, AC007405.2, VTRNA1-3, ALKBH3-AS1, CD8A, NAXE, RPLP2, LIG4, SMIM29, SCLY, SLC5A10, ENSG00000268823,
FSD1, TM7SF2, ASCL4, MYL12-AS1, RNF20, ETFA, AC010997.3, DVL1, PGR, AL451007.2, AC008507.2, ENSG00000253102, PAK1, SLC37A3, TBC1D9B, POLR3C, SNHG1, CYB5R3, ZDHHC3, ABHD16A, USP12, AC103591.3, RBM27, ENSG00000254732, EIF4EBP1,
TRIOBP, AC005828.5, TPM4, SEC61G-DT, MHENCR, TMEM121, FRG1JP, SGSM3, TPPP, ENSG00000228262, ENSG00000225234, KHDC1-AS1, SDF4, FOXO3, CHD1L, BKGD, RPS3A, ASTL, AC069234.1, KCNA5, ZC3H10, DCUN1D3, AL353803.4, ENSG00000234279, DIS3L,
ENSG00000239500, AC021439.1, LINC01511, ENSG00000229204, DCAF6, PRPF38B, RPL23AP11, ABCE1, AC099541.1, AC005736.2, ENSG00000245322, CSH2, YIF1A, RMRP, DBN1, C6orf141, AC037450.1, ENSG00000275198, HIVEP1, MARCHF10-DT, ENSG00000279711, ENSG00000280240, AL449423.1, MT-ATP6, XYLT2,
AC068205.2, AC246787.2, PRPSAP1, LAMA3, ENSG00000253330, TNFSF13B, ENSG00000225720, G6PC3, SLC9A6, CISD1, NCAPG2, TBKBP1, ENSG00000255730, GAA, SF3B3, CDK12, ENSG00000259493, AC092325.1, DNAH9, C20orf141, BRSK2, SNORA63, AIFM1, RCN2, SRFBP1,
CKMT2, MAP7D2, ZNF304, TM9SF4, MIR3667, PKP2, ZCCHC17, ALDH4A1, ENSG00000282728, SYT10, STN1, BSDC1, GMFB, MYRIP, BTG3, ENSG00000270149, ERP29, EIF3H, IFI16, DRG2, ENSG00000279093, CCDC169, HOXD11, TMEM97, CES4A,
WWC1, ZNF585B, LOC124900430, U2AF1L4, ENSG00000257545, ZNF202, LBX2, UBE2T, TM9SF2, CUX1, FOXA2, ENSG00000254854, PXN, TUBB4B, FRG1-DT, BLOC1S3, AL160408.2, ATP6AP2, ENSG00000281311, MAPK1, ABCC3, LYN, ADSS1, OLFML2B, GSDME,
C1QL4, GDAP1L1, DUSP19, ARF1, PRAME, FBXL9P, SUN3, GDPGP1, PLB1, AC004080.1, B4GALT1, FRMD4A, ENSG00000202360, ENSG00000259603, RBM25, DAP-DT, ENSG00000275693, NAB2, ASS1, ENSG00000196096, LINC00570, PTOV1, STAG1, FADS3, MRC2,
THBD, MVD, LFNG, HSD17B11, RTKN2, ENOSF1, LINC01467, SLC9B1, ING4, AC006026.3, FBXO42, URGCP-MRPS24, FBXL6, RSAD2, EED, SECISBP2L, PCGF1, GANAB, ENSG00000231154, ITGB2, ENSG00000279925, TRAPPC4, POLM, ENSG00000256826, ANXA2R,
HCFC2, GPX4, AC002384.1, RN7SKP114, PSG6, AP002770.1, TMEM198B, ENSG00000222005, CYP4F8, AC139149.1, IFT46, RN7SL434P, MCC, METTL9, AL136131.3, SLC16A7, GPR176-DT, RPL23AP79, LMX1B, TNS1, AL356019.1, PWP1, RN7SL67P, GOLGA7B, AP003419.3,
DNAH8, PSMG2, GFAP, ENSG00000259522, MIEF2, ENSG00000270378, GLRX2, ZNF354B, CADM1, PLXNB3, ENSG00000274317, SDR9C7, DNA2, LRBA-AS1, BCAT2, CDIPT, SNX30, ENSG00000259621, RNF152, ENSG00000263873, ARL2-SNX15, THEM5, PACRGL, ZNF608, ZNF136,
C17orf58, ENSG00000260657, AJM1, RHBDD1, CHN2, KAZALD1, NTNG2, ANKRD18B, TCF25, WNK4, AC074212.1, PSMB6, MAP4, ENSG00000280893, HLA-C, ZCCHC24, TSNARE1, NDUFB2-AS1, NID2, ENSG00000258114, TRIM16, WWTR1, AC012103.1, PPIL2, SLC12A8,
BMP1, KLHL30, AC026202.3, RPS10-NUDT3, ENSG00000267059, RNU6-1197P, MEIS3P2, DEDD, FBXO15, ADAMTSL5, CASZ1, CNTD1, NUCB2, LRWD1, NAT9, SLC35B1, AC147067.2, OIP5-AS1, FIBCD1, NTM-AS3, RNU5A-8P, ENSG00000271380, LY6K, ZNF823, ZBTB9,
EXOC3L2, FLT3LG, QARS1, LRIG1, FOXP4-AS1, ENSG00000279362, ENSG00000216378, MSANTD4, HOXA1, B3GNT4, ENSG00000231441, AL691482.3, KCNC3, C3orf18, PINK1-AS, LINC02552, KDM1A, HCG18, MLLT6, MRPS18A, BOD1, CENPH, RNF4, SLC25A17, HFE,
SLURP1, RPS27P30, FIRRM, AC245140.1, TPRKB, HES1, MYOZ3, TMEM200A, FZD2, CFL2, THAP8, MT4, NUP88, TRRAP, CCDC14, TGFA, NTSR1, ANKRD33B, RNU6-433P, ZBP1, HMGB3, IP6K1, AC008080.3, ENSG00000259242, DSC3,
GNB1, CACTIN-AS1, BROX, USP3-AS1, CCDC169-SOHLH2, AC015813.4, ENSG00000271576, PGPEP1L, ENSG00000226875, SHLD2, SNORD25, ENSG00000277269, LPCAT1, ENSG00000279616, ADAP2, ADAMTS6, ENSG00000231881, VTRNA1-2, ENSG00000260093, TRPC6P1, TNPO2, LDLRAP1, MIR548AL, ENSG00000242531, LOC105274304,
EIF1B, MACF1, AC025437.5, ENSG00000283590, TMEM125, SURF1, TEAD2, GLYCTK, STK33, MARCHF6, ENSG00000282682, ENSG00000259635, ZNF486, ENSG00000198454, CD82, SRM, KDM5C, AL121583.1, HLA-B, DOT1L, CENPS-CORT, SLC25A48-AS1, LCK, PGAM1, HCK,
NFE2L2, TEC, RAB20, AC079310.1, TTLL3, RN7SKP276, LOC105374796, MTCP1, RTBDN, LRRC27, MTFR1L, KYAT3, STRBP, AC108449.2, AC005856.1, LOC105373757, ENSG00000213997, RGMA, NFX1, CCDC170, C10orf67, TENT5C-DT, ZNF252P-AS1, GRK3, PSMC6,
MFSD1, DCLRE1C, RPS6, HAT1, RNF141, DDX6, ENSG00000116957, SCGB1C1, NFS1, AQR, HTR7P1, PUS7L, ROBO1, BTBD6, CHPF2, TMEM147-AS1, TUBGCP2, RPS13P4, ENSG00000186301, LINC02303, MRPS16, TSG101, TENM3, KRTAP5-5, BEGAIN,
CLP1, ERV3-1, ENSG00000225762, ENSG00000228175, ENSG00000259155, LINC01800, CYP2AB1P, CCND2, WAPL, HPN, ZNRF2, LOC100422399, AC136628.1, SF3B4, ENSG00000254192, RACK1, ADCY8, GPR155, ENSG00000273796, ENSG00000163602, DGAT2-DT, ENSG00000232489, MCPH1, CLUHP3, ENSG00000280104,
ITPK1, MYCBP2, MIR4681, KICS2, CA8, DICER1-AS1, MIR4743, PBX2, AC116312.1, FAF2, ENSG00000270342, AC131254.2, LINC02742, AC007405.3, ENSG00000264340, RNA5SP283, ANLN, GPBP1L1, ITGA2, ACBD7, AC145285.3, ENSG00000234282, ENSG00000267881, EMP1, OGFRL1,
MIR1538, AC131212.1, ENSG00000234775, EFCAB14-AS1, ENSG00000280217, MIR802, DUSP21, ENSG00000235994, HARS2, E2F8, AGER, HMBS, PELI1, MIR1915HG, TIMP1, ENSG00000280155, C1orf94, AL121672.1, STAB2, NQO1, AC064801.1, ALYREF, MPRIP, CDCP2, PPP1R3B,
RAPH1, TRAM2, TMEM82, MRPL15, PLA2G15, YWHAE, AC093503.2, ENSG00000213204, AC090589.2, CLK2, APOBEC3H, AC022201.2, MPDU1, PLEKHA5, TMEM158, DCTN1, MT-TL1, TRAPPC3, SUSD2, AC024267.6, CPEB2, TOM1L2, ADAMTS9, KCNJ13, MRO,
BDKRB1, DENND2B, PSEN1, ENSG00000279372, ZNF77, ENSG00000228903, MSX1, C17orf75, CRTC1, PSMC5, ISL1, FAM222A, ENSG00000272282, AC091133.3, KLHL36, STK24, ENSG00000272772, ENSG00000254314, AP000697.1, DDR1, LOC105372424, RAB17-DT, EMB, ENSG00000254286, TMEM52,
ITCH, LCN10, ENSG00000270604, MIR548H3, AC010463.3, ENSG00000259372, ENSG00000249494, ENSG00000257570, CCKBR, AL603840.1, RN7SL105P, AL161937.1, FRMPD1, CXCL12, MIR616, ROSSALIND, METAP1, AL663074.1, AC117500.3, ARHGAP5, SNRNP48, SDHAF2, RAB33B-AS1, LINC00472, TTC23,
ENSG00000230258, GUCY2D, NBR2, SMPDL3A, DBNDD1, NRL, OXLD1, CTBS, TPGS2, HEXA, TMUB1, DHX9, ENSG00000267648, RNU2-56P, RNU11, MYO1F, ENSG00000250159, STRAP, FUT6, DSCAM, CAGE1, ENSG00000267426, CCDC85A, RCOR1, NRG1,
RNU1-1, ENSG00000225850, CDAN1, SETX, TANK, AC016586.1, ENSG00000272086, RTRAF, LRRC34, AXL, MYZAP, PLEKHA7, TOM1, ENSG00000257839, ENSG00000220734, CAV3, PLCD1, HMGB1P50, LOC124904242, AC079313.2, EIF2D, HOXD3, TBX3, SPMAP2, SKA3,
TIMM44, ENSG00000272068, ENSG00000250258, GSN-AS1, SNORA48, FJX1, SH2B1, CSMD2, ENSG00000218313, ABHD5, FTCD, MAN1A1, RPS14, CEP164P1, ENSG00000249806, ENSG00000279357, LINC03014, CHLSN, CHRNB4, MSRB3, DIO2, MIR34B, NUTM1, GNAI3, HERPUD2-AS1,
SH3GL1, SPACA9, GUK1, ENSG00000257379, POLR2I, SUSD3, KLHL18, SHROOM2, ZNF611, DERL3, MIR4512, VENTX, PLBD1, G3BP2, AC004466.2, AC022893.1, SCAT8, STK16, LINC00513, ENSG00000228261, AC012404.2, SNX21, HSP90B1, AC139493.2, PHB1,
AC011498.1, ENSG00000267383, CCSER2, FGF10-AS1, LINC02518, FSD1L, VAPB, FAM187A, SLC30A2, RAB5C, AC100793.2, H2BC6, AGAP3, ZNF644, CLDN6, SLC29A3, NUBP1, AC074044.1, KLHL21, ENSG00000258568, ENSG00000277524, ACVR1C, SCYL2, GJA8, NSMAF,
ENSG00000280571, SAP30L-AS1, RNF149, LOC107985101, CPNE8, TTYH3, LDLR, UQCC3, SPRYD4, TMEM183A, CHD9, DTWD2, TLL2, AP000317.1, PPM1N, ENSG00000103200, ENSG00000256969, SDHA, OTX1, SPATA32, ACBD5, MAST4, PEAR1, MIR6771, RNU6-937P,
ENSG00000272894, BLOC1S5, ZNF669, CRLS1, CRYZL1, ZNF493, EN2, BBIP1, ENSG00000234690, HOATZ, PIN4, CCDC92B, SCN8A, TRUB1, MIR762HG, FGD5-AS1, SLC46A1, GPR161, SH3KBP1, ANOS1, VNN3P, KLK11, AC108025.1, SLC2A6, ENSG00000260874,
BEAN1, RPS4XP16, ENSG00000259929, ENSG00000269961, NAT8, ENSG00000256248, PTP4A1, TRG-AS1, ATP6V0E2, TRIM60, ENSG00000225940, ENSG00000256500, ESD, DNAJC5B, POM121L2, WDR5, NOD2, RNASEK, GOLGA7B-DT, ENSG00000227072, JUN, ENSG00000245156, ENSG00000277718, ROMO1, ALPK2-AS1,
TRGV9, ENSG00000253784, AFF1, NDST4, MAPK6-DT, ATL1, ENSG00000233850, NARF, SUGT1P4-STRA6LP-CCDC180, USF2, ENSG00000168852, EGLN2, COG5, STAT5A, LENG8, ADD1, KLF13, RPL34P29, KRTAP10-1, TRIP12, DCAF4, ALAS1, UROS, MIR9-3HG, AP001025.1,
SNORA74A, LINC02130, KIAA1958, APOE, MBD3, KCTD2, TENM4, TMEM92, CAPN5, ATL2, NUMA1-AS1, PTGER3, AC099508.1, E2F7, C11orf24, AC004471.1, BMP2K, ENSG00000063587, ENSG00000280003, PIH1D1, TMEM168, LOC105373888, ZBTB5, C1orf220, PEX2,
MIR31HG, DNAI4, FRMD8, TEF, MRGPRX4, PMS1, SLC30A6-DT, RAB2B, SLAIN1, TMEM14B, RABGEF1, ETF1, ZNF544, RPPH1, LIAS, E4F1, ENSG00000231920, SLC4A8, USP4, ADAMTS15, ZNF813, PACRG-AS1, CST5, KIAA1217, ZNF791,
MT1X, SKIC2, ADGRG6, ETV3, RASGRP4, NDUFB1, ENSG00000230955, SGCB, TPSP2, SEMA3C, SCOC, C6orf52, LINC01629, FAM218A, BTBD19, ATF7-NPFF, AGBL1, ITIH4, OSGEPL1, SLC34A1, ENSG00000226477, CHCHD3, AC009336.1, ST3GAL5, SLC39A9,
SLC6A8, MTDH, PABPC1L, NEK4P2, LINC02724, COLQ, CTAGE7P, NDUFA6, ZNF841, ENSG00000235159, ABHD16B, RNF207, ENSG00000258785, LINC01567, LMBR1L, TOMM34, GATAD1, RN7SL496P, SPRYD3, CREBL2, C11orf86, FAM131C, SYT5, ANKRD26P4, ANKRD60,
ENSG00000271100, INSM2, ENSG00000255144, BBS4, ACAP3, ITPR2, HCFC1, LAMB3, NGRN, EOLA2-DT, NARF-AS2, ZSCAN32, SLC35F3, ENSG00000279852, PIN1, AC010280.1, SLC1A5, KIRREL3-AS3, AC009403.2, ENSG00000237126, ENSG00000265028, PFDN4P1, GPATCH11, ME2, LINC02458,
KCND3-IT1, ACVR1, TRHDE, RNF111, AC006076.1, COBLL1, ENSG00000225422, ENSG00000234350, ANO3, OLFM1, NREP, PBRM1, RNU6-416P, ENSG00000253507, WAS, MBOAT7, MMRN2, NEUROD4, TOMM7, PRAG1, ENSG00000270316, ENSG00000265818, CDH3-AS1, ZC3H7B, USP27X,
TIMMDC1, MCM3AP, LINC01363, MICU1, CCDC171, ELF4, RNF113A, MDFI, CDX2, AR, CACTIN, RFK, TSPOAP1-AS1, LASP1, ZNF559-ZNF177, BBS1, ENSG00000243024, ENSG00000230313, WDR83, SON, NLK, MAN2A2, ENSG00000226510, AC009159.2, PKMYT1,
ENSG00000235685, SYNPO, VDAC1, RN7SK, DNAJC24, FBXW5, ENSG00000280717, MTARC2, L2HGDH, RNU1-96P, SDF2, ACP5, ZNF516-DT, RNU6-304P, HUS1, CGNL1, FAM216A, EPHA3, CTDNEP1, SCAPER, PDSS1, EHD4-AS1, RDH8, ZSCAN31, TMEM222,
MORC3, AC126696.1, AC008572.1, SMIM10L2A, AK7, FZD10-AS1, MMAB, RNU6-929P, HPS1, ENSG00000259349, HOXB-AS1, GSTZ1, TWNK, SBNO2, RN7SL737P, ZNF558, AFAP1L2, PRKCI, HK1, LINC01902, ADCY1, LOC101927687, SSTR3, RNU6ATAC9P, ENSG00000283010,
H2BC8, SNHG28, RN7SKP109, DARS2, MIR3195, CALCOCO2, COX5B, USP2-AS1, DIABLO, C20orf203, SGSM1, C15orf61, PIK3CB, ENSG00000215483, AC093503.1, AC134312.6, CGB5, LINC01686, ENSG00000232725, KCNG4, GPHA2, EMILIN3, ICE2, HEXA-AS1, YEATS4,
ENSG00000229989, RERG, SHROOM1, PLAAT1, PDCD7, MIR4648, STK10, SMIM35, AC125603.1, ZBTB7A, ENSG00000253810, AC245187.2, RDX, LINC01229, ENSG00000255369, ENSG00000259318, CD96, AURKA, NBN, ENSG00000272104, COX19, HFM1, EVI2B, ENSG00000272145, CEMP1,
MTUS2, H2BC21, LMTK2, COPS7A, CLBA1, RSPH4A, PRTN3, MIR6799, ENSG00000223538, VPS9D1-AS1, UBE4A, SLC12A9, ENSG00000235594, RNA5SP432, EMC9, ENSG00000229388, CAV2-DT, KLK1, GATA5, UQCRFS1-DT, MIR141, AC084018.2, AC005828.4, SNAPC4, LINC01134,
AK5, ENSG00000250645, AL365295.1, IFT74-AS1, SMARCD1, LRRC37A17P, AP006621.1, RCAN1, ENSG00000249942, TRPV3, CCDC137, GLRX, TNFRSF10A, OPA3, XYLB, CLCNKB, SEPTIN10, VGLL3, CALR3, TDRD12, SULT1A1, NRBF2, ENSG00000279757, LAMC2, ENSG00000280417,
ENSG00000282840, TRAF3, MIR100HG, NGEF, ZNF280D, CHST15, TMEM127, MIOX, LOC105376892, HAO2, HEATR5A-DT, TMEM69, ITPK1-AS1, POLB, ZNF467, BUB1B, NRIP3, GOPC, MPP1, ENSG00000226200, NID1, AL139099.4, BNC2, KEL, PYGM,
ITGA11, SIRT5, ZNF19, SEPTIN7P8, SAXO5, PDLIM3, ENSG00000232947, LOC124904546, LGALS12, ENSG00000275387, COX8A, ENSG00000259424, MAD1L1, FOS, ENSG00000247324, AC012451.1, RFC3, ZNF175, GNA14, ENSG00000226912, PCTP, LINC02104, PTGS2, CCDC28B, FBXO7,
PIGT, ATP6V0B, ARRDC1-AS1, IFT22, EXTL3-AS1, ARHGDIA, DBF4, ENSG00000258611, TLDC2, AC130371.1, HCN2, RN7SL784P, MSN, ENSG00000238290, SHD, AMMECR1, SSPOP, HSD3B7, RAD51AP2, HS2ST1, RAVER1, CLIP1, ENSG00000260342, HDGFL3, PACRG,
ENSG00000273373, H2AC14, AC087239.1, CREB3L3, GPC6-AS1, ABCA4, MTCO3P12, ZSCAN22, CHRD, VIRMA-DT, NAGK, VTRNA1-1, KLHDC3, ENSG00000280211, TTR, ENSG00000280127, KRT15, AC026462.4, GLIPR1L2, CGRRF1, HAP1, VPS13B-DT, BASP1-AS1, H2AZ2-DT, CDC42EP2,
LOC100130357, VPS54, EFTUD2, BRF2, ENSG00000272884, ENSG00000230310, ZNF470-DT, RTL10, CORO1C, CACNB3, TTPA, HOXB9, GPRC5A, ENSG00000232117, MDH2, SNRNP27, NUDT22, SPINK4, ANKEF1, YY1AP1, DHRS4L2, AC009495.1, AC007834.1, ALDH5A1, AC073610.2,
KRABD3, KIF22, ENSG00000274430, TMEM54, KLC1, TUBB2B, ARF6, CHILL1, PURB, ZNF274, SFT2D1, NFATC1, ZDHHC11, LMO7, HS6ST2, ENSG00000258077, PCF11, CMKLR2, YARS1, RNVU1-2A, THBS1, ICMT-DT, ENSG00000227203, TBX2, RBCK1,
AURKB, DNAH3, AC004477.2, SUDS3, AL139123.1, FEV, PARL, PPP6R3, KIF15, AF129075.2, ZNF335, PPP2R3C, ENSG00000274915, PABPC4L, CACNA2D3, ITGA1, ENSG00000229083, NODAL, ENSG00000230593, EDIL3-DT, TPPP3, MTCL1, IL16, STKLD1, PEX11G,
SH3GL3, CA5BP1, PYCARD, ASB7, TSPAN9, ZYG11B, DNAH6, ZNF264, SYNCRIP, HMG20B, MIR320C1, MIR4715, COSMOC, COL19A1, IL17C, ENSG00000231976, ADCY7, POU5F1, PRMT2, ENSG00000263125, VPS37D, ENSG00000214812, TMEM140, CSHL1, IPO9-AS1,
UBASH3B, AC132872.1, CADPS, NRARP, FGF1, AL359636.2, DMAC2L, CYP2E1, FAM193A, ENSG00000277502, CALCA, ENSG00000271086, JPH4, ZMIZ1, ENSG00000205716, TARBP1, HK2-DT, LINC02202, TPSAB1, AHI1, ENSG00000234494, HMGXB3, CXXC1P1, TACR3, CARD19,
LGALS3BP, URAHP, HOXC-AS2, ENSG00000241456, LHX1-DT, ENSG00000253528, ABHD10, SLC67A1, AC004771.3, RPL11, TUBGCP5, GPX1, AC073263.1, TCHHL1, IKZF4, SERPINA13P, PHACTR3, FBXW7, AL035420.1, SPC24, DAND5, ZNF253, ECRG4, ENSG00000254929, IRX3,
LINC02028, PLEKHG6, ENTREP2, MRM2, PAPLN, HIF1A, ACTMAP, AC106875.2, ARL16, ZNF121, RTN2, ENSG00000273331, ZNF7, MYH9-DT, RBM15B, NFAT5, DRGX, EIF2B2, ELF3, KCNK12, LOC100507250, LRIG2, KAT7, ZNF226, IFIH1,
ENSG00000270868, ENSG00000273154, ENSG00000245112, STXBP6, LINC02418, ASPHD2, TADA2A, ENSG00000256206, FLNC-AS1, JMJD4, SERAC1, RELA, MIR4742, ENSG00000233529, MPC2, ENSG00000227313, MTIF2, ENSG00000242242, POP5, RAPGEF2, CNTNAP5, ERBB4, ENSG00000213170, ENSG00000260764, KCTD10,
RASSF4, AC139887.1, Z94721.1, RASSF7, ALDOA, CC2D1A, ENSG00000251298, DNASE1L1, ENSG00000271357, ENSG00000250999, ZMYM6, IDH1, AC091564.6, LOC105379342, TP53, TGFBRAP1, AL157888.1, ALAD, LOC100287243, ENSG00000234001, IDE, ENSG00000258957, BOK, ENSG00000268723, SERP2,
SACK1E, MYO5B, PLA2G1B, ZMAT3, COL24A1, NR4A3, AC091588.2, U47924.1, ENSG00000236333, CCDC88A, ERLIN2, JHY, AC095057.2, EXOC1, VSNL1, UCKL1, Metazoa_SRP, MGLL, SVOPL, ENSG00000237662, WTIP, MT-ND4, RNU6-406P, CCNE1, HIST1H3B,
ABHD17C, PLBD2, ENSG00000242588, AC096649.1, NFIB, Z82214.1, CCDC9B, GATAD2B, PPP4R4, ASZ1, ENSG00000245768, TAF9, ENSG00000204060, ENSG00000279235, XPO7, AC010761.1, LINC01972, PDF, SNRPB, ITPR3, ENSG00000246982, LOC124900559, TRGV4, TRIM22, MBLAC2,
STMN1, MESD, TCTN1, RN7SL2, CCNE2, DPY19L2P3, AJ003147.2, LCN9, SUV39H2, AMBRA1, ZNF727, ZNF582, KRT16, LINC01988, XPR1, POLR3F, AC233992.3, MIR7155, ARHGAP10, APEX1, NACA4P, AC114956.1, CASC11, ABHD12, ENSG00000262681,
AL391645.1, PMF1, FGFBP2, EXOC3L4, AP001094.2, STOML2, LRRC17, PLD2, NPHP4, RPL21P42, ENSG00000255050, MED31, SV2C, LINC02292, ENSG00000212978, NUCB1-AS1, MIR4478, AL390866.1, ENSG00000279767, MX2, ENSG00000173366, ENSG00000226942, MITF, AC239868.3, SDK1,
ZNF888, MYL6, FBXO8, ZDHHC13, ENSG00000261029, SEC22C, SURF2, OFD1, SOCS4, CCT2, LINC03048, INSL6, PARP8, SIPA1L1-AS1, ENSG00000237042, KCNA4, ENHO, ENSG00000213045, OBSCN, ENSG00000259657, RN7SL657P, ELF2, ENSG00000177822, TAF1C, RASSF8,
LINC03064, METTL22, PRKCSH, LINC01342, KRT17, ARL6IP5, ZSWIM3, PRKACB, RNU11-6P, TP53I3, ENSG00000276991, ANXA9, AIRIM, ENSG00000274173, LOC124900256, PCBP2, ATF7IP2, ENSG00000213076, CTSC, RABGGTA, CNTLN, ENSG00000250458, CRELD1, TTC22, ZNF711,
KRT86, CMPK2, SH2D2A, KRTCAP3, POLR2J4, DTNBP1, KCNK10, RRP1B, GLA, HLA-H, TFRC, CHD6, TXNDC11, SPMAP1, AC069185.1, LOC101929609, AC084116.1, AC105105.1, LPL, THUMPD2, AC007881.3, NOP35P1, MED18, DUSP1, RNU2-51P,
AP000777.1, ENSG00000269755, LINC01843, ENSG00000204791, ENSG00000280354, SERPING1, TIPE3, VPS45, CILP, SRRM1, SENP2, SYT3, ZNF165, CHSY3, AQP11, ORC2, PHYKPL, PRKG1-AS1, PDGFB, ENSG00000251396, TUSC2, MID1, CEP15, UBXN7, FZD7,
Z92544.2, CCDC82, IAH1, RNU6-588P, GRM5, ALG5, PRPS2, PDLIM2, LY6S-AS1, RAB6B, NTN5, UNC5B-AS1, LOC780529, DLK1, RNF31, AP000692.2, PANK1, ZBTB42, WASF1, M1AP, ENSG00000250344, CERS5, ZBED1, MCCC1, BMPR1A,
CNPPD1, SH3BGRL, CNIH1, BID, RAB11FIP4, SSBP4, SF3A2, ENSG00000203706, BTBD1, ENSG00000279744, ADHFE1, LOC124900275, TIRAP, FAM131B-AS2, FAABTP, SLC25A5-AS1, LCE1B, NACC2, PCNA, ZNF225-AS1, TEX55, MT-TK, ZNF862, ENSG00000225138, ENSG00000238143,
ENSG00000278572, AL160411.1, BCL11A, LINC02980, MIR4453HG, ZNF845, MRPL10, HGD, HYI, RLIM, DENND2D, CFAP263, ENSG00000267740, ATP1B3, IL1RN, PRSS23, KLHDC8A, ENSG00000228507, PRPF39-DT, DIO1, AGAP1-IT1, RAF1, ENSG00000250906, PRIM1, ASAH2B,
ENSG00000213530, ENSG00000275833, PFDN5, KCTD14, EPG5, TMA7B, GLRA2, C6orf47, ENSG00000258881, SQLE, ATP8B1-AS1, LOC107985020, SLF2, EWSAT1, AC044839.2, SMPD2, JAM3, KIDINS220, GDPD1, IGLV9-49, ENSG00000272647, SLC27A4, ENSG00000225816, ENSG00000253954, RNU6-951P,
ENSG00000255864, IQCE, FAUP4, TMEM94, PHYHIP, ENSG00000271991, SCNN1B, VAC14, PDZD11, IFT20, MIR7843, SLC6A17-AS1, ENSG00000244649, MIR4425, PAH, ENSG00000273297, FGF14-IT1, SEC23A, JPX, GFI1B, ZFAT, PGPEP1, MKRN2OS, MYO3B, AL049541.1,
BCAN-AS2, RNU1-103P, ST3GAL1, DCTN3, WDR37, TIMM23, SPRED1, LINC01508, ENSG00000274310, ERMAP, MMP14, TNS2, NPHP3-ACAD11, AL772337.2, ENSG00000176124, RPL3P4, PHKG2, HOXC13-AS, PARM1, CACNG8, CDC73, BCDIN3D-AS1, ENSG00000282907, CFAP58-DT, AC134043.2,
SPAG7, CNTRL, LINC01140, RUNDC1, PEAK3, QRFP, RNVU1-2, ITK, H3C8, LOC105370777, C10orf143, LOC100421775, CCDC62, TMLHE, ITGB7, GANC, ENSG00000283147, ENSG00000234699, ULK4, AMFR, POLD2, DTYMK, SEC62, KRT36, C11orf16,
AC121338.1, XPOT, GPRC5B, SLC35H1, LINC01260, MAPK14, SCUBE2, IRS2, MIR623, NUP58, H3P42, BCL2L2-PABPN1, ENSG00000232698, SPAG1, SH3BGR, NOL10, ARPC4-TTLL3, ENSG00000261080, LINC01366, KCNH6, ATG9B, MIR4733HG, LOC101929488, GNAZ, ANKS3,
TIMM22, FAM110D, HDIP1, CA14, ENSG00000283143, PHOX2A, DST, LINC02102, LINC01787, GNL2, AC006449.2, ENSG00000281741, MYL6B-AS1, RGS9BP, ENSG00000227432, ENSG00000259347, APLNR, LOC124904671, BRK1, ACTN1-DT, KCNE1, ENSG00000274500, ENSG00000272617, LINC02205, ENSG00000251604,
MIR1205, AC020900.1, MIR6070, ENSG00000256343, KMT2B, AC100871.2, SYDE1, AC106789.1, ZC3H15, INCENP, ZNF775, LOC107986768, ENSG00000256128, VWA5B2, WWC2-AS1, RBM42, ENSG00000258989, ENTPD3-AS1, ENSG00000279459, CKS1B, CYP26A1, RNU6ATAC, ODF2L, RPL38, PIAS1,
ENSG00000260352, AC009118.2, ENSG00000267773, AC005013.1, TENT4B, NPFFR2, CDC20B, TMEM65, RN7SL1, KPNA7, AADAT, C1QTNF6, LINC03008, CNP, LOC100418888, ENSG00000282836, ENSG00000246334, LOH12CR2, AC017104.3, TFIP11, LINC00853, XKR6, LYL1, FPGT-TNNI3K, RHOA,
NOL8, ARHGEF4-AS1, ENSG00000271251, NEMP2-DT, PLEKHA6, FAM135B, SH3RF2, GGT5, ARRDC3, DCLK2, AC027237.4, AC007463.1, ENSG00000243675, SPMIP10, MIR3622B, MIR548F1, AC004233.3, MIR762, ZNF217, ENSG00000280959, RPL37A-DT, WHR1, ACTA2, PANX2, ENSG00000250115,
FAM241B, ENSG00000266227, COMTD1, LOC100419318, ARMCX5, TRMT2B, ENSG00000198948, MCM3, ENSG00000166848, ENSG00000255439, GRIFIN, CREB3L1, FBLL1, MAP3K13, LRTM2, PTCD2, ROGDI, ENSG00000260420, FAM86B1, MGAT3, AL035701.1, TAF4B, ENSG00000259342, TAC4, TNFRSF10A-DT,
ENSG00000252200, RGS6, AC025280.1, SKAP1-AS2, WNT7A, PCSK1, CFAP251, DDX43P2, MIR210HG, MOGAT3, ENSG00000279198, ENSG00000267036, FHIP1B, STYXL1, AC068790.6, LINC01132, ENSG00000259404, CDHR5, SUPV3L1, CBR3, ENSG00000225880, ENSG00000237753, H4C5, LINC01553, SH3BP4,
MGRN1, QRFPR, PACS2, AL353052.2, RNU2-2, ENSG00000236008, LDB1, CCT5, MMP23B, RAB9B, DNMT3A, MRPS9-AS1, ENSG00000279268, PTGES2-DT, TYW2, CFAP157, GTF2B, FKBP14, LINC02261, QRICH1, AC087235.2, AURKAIP1, TNFRSF10C, RNF220, ENSG00000203441,
PTPRF, ENSG00000227946, RNU6-204P, ZBTB48, SCYL3, ENSG00000250602, ENSG00000261226, AC084782.3, RPL34-DT, HMGCR, ENSG00000227036, NDUFA3, GADD45G, IFT88, LOC105370645, ARFGAP1, ZNF804B, PKNOX1, RRM2B, ZNF518A, AP003419.2, AC138207.4, TRPV2, ENSG00000229386, SLC25A15,
IDH3A, RIMKLB, TSEN54, COL21A1, ENSG00000276116, RAB9A, LRRC51, ZNF212, AL158847.1, GPR26, RPRD2, CINP, LINC02391, SHANK1, GALNT1, WDR64, DCAKD, AL359182.1, CEACAM19, ENSG00000244265, ENSG00000255513, AVPR1B-DT, MRPL47, RUBCNL, PNMT,
ENSG00000277142, KCTD20, TSC22D3, PIP5K1C, CCDC22, CEP57L1, ENSG00000176933, PMF1-BGLAP, ENSG00000273189, SAMD13, NOPCHAP1, SNRPN, CHRM1-AS1, PARN, TUBA1C, AL136376.1, PRKRA, SRSF10, ADD2, SUCLG2, PPHLN1, ZNF277, ENPP1, RRAS2, EPN2,
STAG2, AC004448.1, SARS1, CBL, MVK, ENSG00000249740, BOLA3, ZC3H8, TMEM163, FNDC1-AS1, GFOD1, KPTN, OSBPL6, ENSG00000235072, LHFPL4, ENSG00000279329, SUFU, GTF3C6, VARS2, GPR78, ADAM10, PRR29-AS1, PIERCE1, SLC35F6, ZBTB47,
LINC01572, NOCT, AC243585.2, TMEM243, MAGOHB, RPL23AP5, GDF5, KIF2C, CUTC, ASCL5, ADCK1, ENSG00000235888, RNF13, AC015802.4, GPR180, KRT8, AL645608.2, ENSG00000206120, LEPROTL1, GPC2, APOC1, DACT2, ENSG00000229947, LARP6, IRF2BPL,
ENSG00000274547, PSMA5, EFCAB13, ENSG00000277427, GOLIM4, AL645608.1, YWHAQP9, NOX5, AP001107.3, TRIAP1, CPB2-AS1, DRAM1, THOC1, MFSD8, ENSG00000212127, MIR4458HG, ENSG00000243832, ENSG00000271959, ENSG00000253320, MTF2, EHD2, ENSG00000182109, KMO, TCEAL3, SNORD1C,
RNU6-243P, SMPD4, TMEM198, AC061975.1, SEC23B, DUS4L, ZNF619, AC003102.1, CSPG5, ENSG00000268279, RUFY4, UBE3C, ENSG00000250910, ZCWPW2, C1QTNF9B, SETD5, GDF7, ZFAND1, C6orf163, CTNND2, CLDND1, AC233728.1, LUCAT1, PXN-AS1, ENSG00000226886,
ENSG00000186466, ENSG00000259867, NECTIN1, FHIP1A, PLPP4, PURA, GPAT4, FOSL1, FRG1CP, ACBD3, VPS51, CEMIP, H2AC7, ALG10B, WTAPP1, UQCC4, ENSG00000276763, CDH13-AS2, FES, CBX8, PPP1R13B-DT, LINC02898, ENSG00000262962, AC021491.4, PRR12,
CLEC16A, PLOD1, TIGD2, ELK1, SETBP1, CAPN15, MUC12-AS1, SUOX, MIR3180-5, MT-ND6, KAT6A, MED27, AL583722.4, NPAS3, LST1, ENSG00000264148, ZNF687, KDM7A, SMAD1, WDR81, AC004257.1, MMS22L, ENSG00000258790, PTPRE, ENSG00000228209,
PIGB, SCGB1D1, RPL7A, CYTH4, ANO6, ENSG00000214999, MED22, IQCK, LINC01833, DOHH, RPS21P1, MRPS15, MAP6, ENSG00000239569, FALEC, AC144836.1, ZNF385D, ENSG00000218180, ENSG00000234521, ENSG00000279673, ZCCHC2, MIR3180-4, WASHC2FP, TBC1D4, SLC10A3,
PHTF1, ELAC2, CIRBP-AS1, ENSG00000278513, RBM14, PNN, ENSG00000255226, ASCC2, FBXW4, CKAP2, BORCS8, TMEM132A, HSPA9, RNU4-47P, ENSG00000259675, RNU7-25P, ETFB, TTC21B, LRP11, SNX2, ENSG00000260905, ZNF436-AS1, FIGNL2-DT, LINC02744, WFDC1,
EPIST, ASIC4, ATG5, MIMS2, ZNF852, RIBC1, ANKRD2, KCNK9, CRIM1, TCF4-AS1, FBXL14, FDFT1, CPS1, CMIP, OR8X1P, SYF2, CALM3, LCEP2, DECR1, FAM3B, ENSG00000262481, SAR1A, PNKD, ENSG00000279302, PCGF3-AS1,
SESN2, MTFP1, UNC13B, CHST12, VTRNA2-1, ENSG00000130703, DRAM2, TP53INP2, ENSG00000276418, COTL1, PELI2, AC139530.1, NR1D1, CDKN1A, MIR4638, ATG4A, TRIM26, ENSG00000245958, PIP4K2A, MIF4GD-DT, A1BG-AS1, RN7SL381P, BLTP2, AC091544.7, MIR3912
